microRNA: mmu-miR-7084-5p
Species: Mus musculus
Database: DIANA-TarBase v9

Targets supported by HITS-CLIP (2):
- Adrb2 (adrenergic receptor, beta 2)
- Mlec (malectin)
